# regulation of systemic arterial blood pressure by circulatory renin-angiotensin

Organism: Mus musculus
Source: Gene Ontology annotations
Aspect: biological process
Evidence codes: IGI genetic interaction; IMP mutant phenotype

The process in which angiotensinogen metabolites in the bloodstream modulate the force with which blood passes through the circulatory system. The process begins when renin is released and cleaves angiotensinogen.

Genes annotated directly (5):
- Agt (angiotensinogen): acts upstream of or within, IMP PMID:10076178; IMP PMID:11606482; IMP PMID:12574102; IMP PMID:7989296; 3 more
- Agtr1a (angiotensin II receptor, type 1a): acts upstream of or within, IGI with Agtr1b PMID:9466969
- Agtr1b (angiotensin II receptor, type 1b): acts upstream of or within, IGI with Agtr1a PMID:9466969
- Agtr2 (angiotensin II receptor, type 2): involved in, IMP PMID:7477267
- Cyp11b2 (cytochrome P450, family 11, subfamily b, polypeptide 2): acts upstream of or within, IMP PMID:16118390

Further genes annotated to more specific terms (20):
Mcpt4 Piezo2 Ren2 Ndst2 Prcp Ren1 Prep Ace2 Kcnn4 Enpep Mme Cpa3 Anpep Ace3 Comt Ednrb Atp6ap2 Ace Sucnr1 Lvrn

Identifier: GO:0001991
Synonyms: circulatory renin-angiotensin blood pressure regulation; circulatory renin-angiotensin regulation of blood pressure
Parent terms: is a regulation of systemic arterial blood pressure by renin-angiotensin
Child terms with annotated genes: renal response to blood flow involved in circulatory renin-angiotensin regulation of systemic arterial blood pressure (6); regulation of angiotensin levels in blood (16)
